# MSK2 (ribosomal protein S6 kinase A4)

Organism: Homo sapiens
Source: KEA3, The Kinase Library library
Content: substrates predicted from peptide-array kinase motifs

Predicted substrates (792):
ABI3, ABLIM1, ABLIM3, ACTL8, ADAM22, ADGRG1, ADGRL1, ADRB1, AEBP2, AGAP2, AHNAK, AKAP12, AKAP13, AKAP17A, AKNA, ALKBH5, ALPK3, ANK1, ANK3, ANKRD33B, ANKRD34A, ANKRD34B, ANKRD35, ANKS1A, ANO6,
APOBEC3G, APTX, AQP2, ARCN1, AREL1, ARFGAP1, ARHGAP11A, ARHGAP17, ARHGAP21, ARHGAP23, ARHGAP28, ARHGAP29, ARHGAP39, ARHGAP9, ARHGEF11, ARHGEF12, ARHGEF17, ARHGEF18, ARHGEF26, ARHGEF5, ARHGEF7, ARID3A, ARID4A, ARID5B, ARK2N,
ASH1L, ASPHD1, ASPM, ATF1, ATF7, ATF7-NPFF, ATF7IP, ATG9A, ATL2, ATOSB, ATP1A1, ATR, ATXN1, BAG6, BAHD1, BAIAP2L2, BAZ1B, BCLAF3, BCORL1, BEGAIN, BEST1, BICDL2, BIVM, BMI1, BMP2K,
BMPER, BOD1L1, BRAF, BRCA1, BRD1, BRPF1, BRWD1, BRWD3, BTK, BUD13, CAAP1, CABLES1, CACNA1C, CACNA1H, CAD, CAMKK1, CAMSAP1, CAPN1, CAPN2, CARD11, CASP9, CBARP, CCDC120, CCDC80, CCDC88A,
CCDC88B, CCR7, CCSAP, CD163L1, CD74, CDC25A, CDC25B, CDC27, CDC42BPA, CDCA2, CDK11B, CDK12, CDK13, CDK17, CDK18, CDKN1A, CDKN1B, CDR2L, CENPA, CENPC, CEP128, CEP85, CFTR, CGB3, CGB5,
CGB8, CGNL1, CHD1, CHD2, CHD4, CHERP, CHKB, CHORDC1, CIC, CIT, CLASP1, CLDN23, CLEC16A, CLIC6, CLK1, CLK2, CLK3, CLK4, CLN3, CNOT12, CNOT3, COMMD3-BMI1, COPE, CORO7, CP,
CRACDL, CRACR2B, CREB1, CREBZF, CRYBG1, CRYBG3, CTDP1, CTDSPL2, CTNNB1, CTNND1, CTR9, CUL7, CUX1, CWC22, CXCR5, CYS1, DCAF10, DDA1, DDX17, DDX20, DEF6, DENND2C, DENND4A, DENND4C, DENND5B,
DENND6A, DEPDC5, DEPTOR, DGKZ, DGUOK, DIDO1, DISP2, DIXDC1, DLC1, DLG5, DMAP1, DMXL1, DMXL2, DOCK7, DSN1, DSP, DST, DTL, DTWD2, DUOX1, DUSP11, DVL2, EDC3, EHBP1L1, EI24,
EIF4B, EIF4ENIF1, EIF4G1, EML3, EMSY, EPC1, EPS8, EPS8L1, EPS8L2, EPS8L3, EPSTI1, ERBB2, ERF, ESR1, ESR2, ETV1, ETV5, EVI5, EVL, EXOC3L4, EXOSC2, EXPH5, FAM110A, FAM135A, FAM171A1,
FAM53C, FBF1, FBH1, FBXO41, FBXO42, FHIP1B, FHOD3, FKBP15, FLII, FMNL1, FNBP1, FNBP1L, FOSL2, FOXO1, FOXO4, FOXP1, FOXP2, FOXP4, FRAT1, FRMD4B, FRMPD3, FRY, FRYL, GABRB3, GALNT5,
GANAB, GAS2L1, GAS7, GIT2, GLI1, GLI2, GLI3, GLUL, GNA12, GOLGA3, GON4L, GP1BA, GPATCH2, GPATCH8, GPBP1, GPBP1L1, GPR15, GPR161, GPR174, GPSM2, GRIN1, GRIP1, GRIP2, GRK7, GRN,
GRWD1, GTF2I, GTF3C1, GTSE1, GUCA1B, GYS1, HBP1, HEATR3, HECTD1, HERC1, HEXD, HEXIM1, HID1, HIVEP1, HLCS, HNF4A, HOXB4, HPS5, HSD17B11, HSPG2, HUWE1, IER2, IGF2R, IL1A, IL1RAP,
ILDR1, IMMT, INAVA, INCENP, INF2, ING5, INO80, INTS1, IQGAP2, IRF2BP2, IRF2BPL, IRS1, IRS2, ITGA4, ITPR1, JADE2, JAKMIP3, JMY, JPH1, JPT1, KATNIP, KCNA1, KCNAB1, KCNAB2, KCNJ13,
KCNJ16, KCNK2, KCNK3, KCNK9, KCNN2, KCTD15, KCTD8, KDM2B, KDM3B, KIAA1671, KIF1C, KIF23, KIF2A, KIFAP3, KLC2, KLC3, KLC4, KLHL3, KMT2A, KMT2C, KNL1, KSR1, KSR2, LAG3, LARP7,
LASP1, LATS2, LDB3, LEMD2, LIMCH1, LIN9, LIPE, LLGL2, LMO7, LPP, LRCH3, LRFN4, LRRC41, LRRFIP1, LRRFIP2, LTF, LURAP1, LUZP1, LYAR, LYL1, LYST, MACF1, MAP2, MAP3K11, MAP3K2,
MAP3K7, MAP4K1, MAP7D1, MAP7D3, MAPKAP1, MARCHF7, MARK1, MARK4, MAST1, MATR3, MB21D2, MCF2L, MCOLN2, MCTP2, MED14, MEF2D, MEPCE, MEX3C, MIB2, MICAL1, MICAL3, MICALL1, MIDEAS, MIIP, MITF,
MKI67, MLPH, MORC3, MPHOSPH8, MPIG6B, MPZ, MRPL17, MTMR10, MTUS1, MUC16, MVD, MYBPC3, MYD88, MYH15, MYO10, MYO1E, MYO1F, MYO3A, MYO9B, N4BP1, NAA38, NAB2, NADK, NAV1, NCAPH,
NCBP1, NCF1, NCOA6, NCOR1, NCOR2, NDE1, NEK4, NELFA, NEO1, NES, NET1, NFATC2, NFATC4, NGEF, NHS, NIFK, NIN, NISCH, NKD2, NOS3, NPAT, NRDC, NSD2, NUFIP2, NUMA1,
NUP133, OBSCN, OFD1, ORAI1, OSBPL10, OSBPL11, OSBPL5, OTOP3, OXR1, PABIR1, PABIR2, PAK4, PANK2, PARD3, PARP10, PARP8, PBRM1, PCLO, PCNT, PCNX1, PDE11A, PDE1C, PDE3A, PDE3B, PDE4D,
PDE7B, PDLIM5, PELI1, PEX10, PFKFB2, PFKFB3, PHC3, PHETA1, PHF14, PHF2, PHF3, PHF8, PHIP, PHKA2, PHLDB1, PHLPP2, PI4KB, PIANP, PIGX, PIKFYVE, PIMREG, PIN1, PIP5K1C, PITPNM1, PKD2,
PKP1, PKP3, PLCB3, PLCG2, PLCL1, PLCL2, PLEC, PLEKHA3, PLEKHA5, PLEKHF2, PLEKHG2, PLEKHG3, PLIN5, PLK1, PLPP7, PLXDC2, PLXNB1, PML, PNN, POLR3C, PPFIBP1, PPHLN1, PPIP5K2, PPM1H, PPP1R10,
PPP1R12A, PPP1R12C, PPP1R13L, PPP1R16B, PPP1R26, PPP1R3A, PPP2R5C, PPP2R5D, PRDM1, PRDX2, PRICKLE3, PRKAB1, PRKAG2, PRKAR2A, PRKAR2B, PRKCA, PRKD1, PRKD2, PRKD3, PRKDC, PRL, PRPF38B, PRR14L, PRR36, PRR5,
PRRT3, PTGER4, PTGFRN, PTPDC1, PTPN12, PUM1, PXN, PYGB, PYGL, PYGM, PYGO2, RAB11FIP5, RABEP1, RAF1, RAPGEF2, RAPGEF6, RARA, RARG, RASAL2, RASAL3, RASD2, RASGRF1, RASGRP2, RASSF1, RBM12B,
RBM15, RBM15B, RBM34, RBM5, RBM8A, RBSN, RCSD1, RECQL4, REM2, REPS1, RET, RFFL, RGS18, RIF1, RIMS1, RIMS2, RIMS3, RIPK1, RIPOR2, RND3, RNF157, RNF168, RNF217, RNF223, RPL13,
RPL15, RPL34, RPS6, RPTOR, RRAD, RSBN1, RSF1, RSRC1, RTKN, RUBCN, RUNDC3A, RYR2, SACK1E, SACK1G, SACK1H, SALL3, SAMD4A, SAP30, SAP30L, SART1, SASH1, SBSPON, SCAF1, SCAP, SCLT1,
SCN7A, SECISBP2L, SENP2, SENP6, SENP7, SEPTIN1, SETD1A, SETD2, SETD5, SETMAR, SETX, SF1, SGO2, SGPP1, SH2D5, SH3PXD2A, SIAH1, SIK2, SIPA1L1, SIPA1L3, SLA2, SLAIN2, SLC27A3, SLC66A2, SLC6A15,
SLC8B1, SLC9A3, SLF2, SLK, SLX9, SNIP1, SNRK, SNX12, SNX3, SNX4, SON, SORBS2, SOS1, SOWAHA, SOX9, SP100, SPATS2, SPECC1L, SPEG, SPEN, SPIRE1, SPN, SRC, SRCAP, SRCIN1,
SRRM1, SRRM2, SRSF10, SRSF12, SRSF2, SSH3, STAR, STARD8, STK11IP, STMN1, STMN2, STRADA, STYXL2, SUCO, SUN2, SUPT16H, SYMPK, SYN1, SYNE2, SYTL4, TACC2, TAF15, TANC2, TATDN2, TBC1D30,
TBC1D5, TCF12, TCF20, TEX2, TFE3, TFEB, TGFB1I1, TH, THEMIS2, TIAM2, TJP2, TJP3, TMED8, TMEM131, TMEM163, TMEM177, TMEM237, TMEM94, TNFRSF11A, TNFRSF19, TNNI3, TNRC6B, TNS1, TOP2A, TOP3A,
TOR4A, TP53RK, TPH1, TPH2, TPR, TPSAB1, TPSB2, TRA2A, TRA2B, TRAK1, TRHDE, TRIM3, TRPM7, TRPS1, TRPV1, TSPYL2, TTC14, TTC39B, TTN, TUSC2, TUT7, TWIST1, UBE2J1, UBE2O, UBR5,
URI1, USP13, USP34, USP36, USP40, USP6NL, UTP18, VANGL1, VTN, WDHD1, WDR62, WDR81, WNK1, WNK4, WRNIP1, WT1, WWC3, XRN2, YJU2B, YWHAB, YWHAG, YWHAZ, ZBTB11, ZC3H11A, ZC3H11B,
ZC3H12C, ZC3H13, ZC3HAV1, ZCCHC17, ZFC3H1, ZFP36L1, ZFP91, ZFR, ZFYVE9, ZNF185, ZNF318, ZNF337, ZNF394, ZNF609, ZNF687, ZNF800, ZSWIM8
